mannosyltransferase activity (GO:0000030)
Drosophila melanogaster, FlyEnrichr library GO Molecular Function 2018

Set type: genes annotated to a Gene Ontology molecular function

Genes (13):
tw, CG6659, Alg1, rt, Dpm2, egh, Alg9, Dpm3, PIG-B, Dpm1, PIG-Z, Alg12, PIG-V
